anteroventral periventricular preoptic nucleus
Mus musculus (genes given as human orthologs), Harmonizome dataset Allen Brain Atlas Adult Mouse Brain Tissue Gene Expression Profiles

Set type: tissue
Association: gene-tissue associations by differential expression of gene across tissues
Measurement: gene expression by in situ hybridization

High expression (1192):
PRPS1L1, PGC, OR9A2, SPINK1, ACOT8, COL23A1, SPAM1, TIAL1, DNAJC11, MZT1, C10orf90, INTS8, CYP24A1, RNF224, CAV3, FGF17, GAL, ACER3, XRCC2, MTNAP1, ACO1, SHROOM1, UGT2B17, SGCG, PARP8,
KLF4, ABCB7, OR11H6, COQ8B, CLOCK, RPL35, HESX1, IL4I1, PDIK1L, LBX1, ACADVL, ILF3, MEST, ADCY6, S100PBP, LMAN1L, C1QTNF6, NAA15, AGPAT1, ARHGAP4, VKORC1L1, VAX1, GPR87, GPC3, GSX1,
MARCHF7, RNPC3, PCBD2, RARRES2, DERL2, RBBP6, POLR2D, P2RY6, STARD3NL, CNN1, P2RX3, CST7, GPBP1L1, MC4R, RHBDD2, RPL5, ESR1, SDC4, NOS2, LAD1, RPS12, ACTRT2, PRMT2, FGF23, GCLC,
RNF133, USP24, BPIFA1, BAHCC1, HEATR1, SLC68A1, PLEK, GNB2, EPYC, SNX33, HORMAD2, SHISA2, P3H3, PGR, MKLN1, LIN7C, NUF2, CST5, CD38, DDX19B, CAPN10, UBXN2A, CENPM, CAVIN2, TERF1,
GPR171, TMEM209, TRAPPC2L, STXBP2, TFCP2, EIF3I, FHL5, DYNLRB1, P2RX1, ERP44, NTS, APOA2, NIPAL2, C1orf54, GDF9, PLIN5, ORMDL3, TSLP, POLQ, PPP1R14C, NR2F2, MSS51, SLC33A1, FNDC9, LPAR3,
TMEM9, BLCAP, PRDX4, RPS7, HAUS4, RPS25, TMCC3, ASTN1, TRAT1, USP27X, GRIK1, ORC5, UNC45A, PODXL2, ARRDC2, FBXO10, GTF2H2, PRKRIP1, ANKMY2, PMEL, ASTE1, ASB15, KANSL1, REPS1, SLC3A1,
BCL3, EPX, GUSB, BCL2A1, ZSWIM2, ZNF436, USP11, TTLL3, RPN2, IL31RA, RNF183, KLF15, NKG7, LENEP, MTARC1, SCML4, VPREB3, ZFP57, GSTP1, HAPSTR1, TOR4A, PRPF6, RPS11, DLEC1, SLC27A5,
NYNRIN, MSLN, ADAM28, GPR150, EXOSC10, TP53BP1, MAN2C1, MTMR6, SYT1, DENR, GPAT3, FAM90A1, CCN5, SCG2, LZTFL1, PPM1M, GPLD1, POU2F2, MARVELD1, IGBP1, CALCR, TOM1, CLEC7A, HDAC2, USP37,
UTS2, CSN3, CHORDC1, TMEM164, HSD3B1, NXF1, PRKCSH, CBX7, ING5, ART5, USP42, NPEPPS, TIMD4, AADAC, YME1L1, ADAM29, ADAMTS12, BNC1, CPLANE1, TKT, FIS1, RNASE9, KIFC2, LCN2, AGPAT5,
MYD88, EFCAB5, TRMT2A, PAN3, EPS8L2, MAGEH1, ANGEL2, GPR101, HTATIP2, FZD2, ALDH16A1, OR13D1, DDO, CHEK1, OXT, TMEM138, IDH1, SAMSN1, BIRC6, MUC15, SLC14A2, HDAC6, IFT172, PAMR1, NLGN2,
KLHDC8B, EFNA5, HUWE1, ANGPTL7, MAGT1, BLTP1, VSIG4, PBX1, IGSF5, FERMT1, CDK4, HSD17B13, HNF4A, SUCNR1, PIK3R4, GOLGA5, RAB9B, PGGT1B, CCDC15, PSMB11, SLC22A17, RNF215, DNAL4, RPL19, GC,
CNN2, TBC1D10A, PRDX6, BRWD1, SPINT2, ITGA2B, LTC4S, MFAP2, NOP16, SH3YL1, CSPG5, ERMAP, SARAF, RPL17, C3orf52, TSPAN10, PROC, PLEKHN1, AQP3, SLC10A7, CEMIP2, POFUT3, PKHD1L1, MED7, ALKBH8,
CASTOR1, MTHFR, ISG20L2, EXOSC2, EBF2, NHLRC2, CNTD1, ZNF43, TRH, LIMS2, ITIH2, DISC1, C12orf60, UMOD, UHRF1, NUBP2, SRSF3, G6PC1, RGS16, DPP3, EBI3, MS4A7, TMEM68, TXNIP, LMBR1,
LOC728763, TSLIG2, CPSF4L, CTSK, GLG1, OR6S1, IRF7, RANGAP1, ABCB10, QNG1, CD300LD, NGB, MAML3, KCNE3, WDR46, OMD, LAMC3, PCDH17, UCKL1, ZFR2, YTHDC1, CCL19, CGREF1, RPL23, FREM2,
NTAQ1, BRS3, BEGAIN, ELOVL3, PAK3, PIAS4, FAM20B, EPM2AIP1, ODF2L, OR7C2, MMP12, SPMAP2L, CCDC82, TMX1, CTNNA3, STX17, TMEM185B, METAP1D, MCM3AP, VPS37C, RCC1, DRC11, MYPN, BRD3, TMLHE,
VRK2, ASPG, CFAP410, RCN1, CELSR3, CD300C, MYCBP2, ASIC3, GALNTL6, PCYOX1, GRIP2, DONSON, C19orf44, GCK, SPMAP1, LRTM1, PATZ1, ASB4, SYT10, LSM14A, TXNDC5, RPS3, ARHGAP36, EIF6, RCN3,
FAM178B, C11orf65, TMEM144, CPB2, HNRNPD, ACADS, TUBG2, NADSYN1, HOXA7, PEG10, CD8B, GOLM2, IL17B, ETV4, PTDSS2, VPS11, RPN1, SLC5A11, B4GALT3, ZBP1, MESD, VAT1, NUP43, RPL4, RIPK3,
ECI2, COMMD8, CCR2, DDB2, GEM, SSH3, PNOC, CLN3, SFXN1, SNTB2, MND1, SND1, ZNF334, PACC1, CRELD2, CPA1, ILKAP, PI4K2B, NONO, POMGNT2, ZDHHC11, COQ4, KLKB1, MANSC1, S1PR3,
CMC2, NPHS2, IL13RA1, SAXO5, SAR1A, CCDC180, SSBP4, HYAL1, BET1, FTCD, SH3KBP1, IL17RD, KDM5A, RESP18, GRXCR2, CCDC83, RNF139, LIME1, OXA1L, NUFIP1, PCGF1, SCNN1A, RBM4, HOXC6, TMEM161B,
TMEM176A, NCK2, KRCC1, DNTT, ARL10, PKD2L2, FSCN2, FMO1, RAB3GAP2, FAM180A, CD4, TAPBPL, INO80, MLST8, ADAM30, AVP, TAP1, KRT28, SCARF1, LIF, MMACHC, GNL3L, OPRK1, TRPC5, P2RY12,
HHAT, STEAP3, MYO1F, CLCA1, ZMYM3, PRRC2B, KCNE4, DLK1, TCTA, RFTN1, LAT2, CCDC28A, EFNA2, SLC35A4, GET1, FSTL5, FCER1G, ESPNL, THAP2, YIPF5, ZPBP, FCGR2B, RPS21, IFT81, FAR1,
HK2, AFF4, SRSF2, FIBP, RGS10, ZNF91, DNAAF5, EIF1AD, LRP1B, TCEA2, SPCS2, ADAMTSL4, C1orf74, MARCHF8, RBIS, CDK15, AWAT1, ALPI, FHAD1, PSMD4, KMT5C, E2F1, FHL1, CREB5, LOC730159,
LY6H, ISLR, TMEM52B, SLC71A2, SKIDA1, PUS10, AGBL2, EIF3E, TXNDC11, MYOF, PLOD1, DCAF7, LRRC38, SELL, PNP, SLC25A35, ZNF652, EXOSC7, MYLIP, CXCL16, CD79A, C16orf54, CHCHD3, RNF25, TMEM190,
XXYLT1, TSN, MPZL2, SDCBP2, HYAL4, RABIF, THOC3, ARRDC1, FPR2, CRISP2, ABRACL, PLPP7, GPR156, SFI1, FAM174C, CENPQ, MAGED1, LFNG, MIS12, EXOC3L4, MDC1, BBS7, ZNF467, IGFBP3, MRPL43,
LYRM2, PRPF19, P3H4, ELMO3, ZFP82, ANKRD65, APOC2, OTOL1, PPEF2, LOX, OTP, TNXB, N4BP2L2, NDN, PHKA1, PRELID1, PRMT7, GPR82, HAX1, NUP205, OR4C45, SLC6A6, ANKRD2, UBE4A, GPT,
CUL1, VPS50, APOA1, RAB27B, SLIT2, TRIB2, NTRK2, TMED4, SLC22A6, PECR, VASH1, MZF1, USE1, PSEN1, MACROH2A1, MRPL50, MYEF2, CCDC77, TBC1D8B, ZNF483, FAM53A, GPR19, SOX2, BTNL2, LRRC8D,
UBL5, NANOS2, FGF3, ANXA13, RPAP1, EPHX3, SECTM1, DNAJA4, PLA2G4B, MINAR2, VIT, RAB44, LHFPL1, DNMT1, CIAO3, AMY2B, OSGEP, HSD17B10, GALNT16, GPX6, CLCC1, INSL5, SFXN2, SPDEF, GPR17,
CRYZ, HABP2, PSMG3, LOC81691, MOV10, SLC34A2, SLC25A31, NEK8, KRI1, AQP5, AHCY, JMJD8, GRHL2, MAJIN, PLPP2, SPATA16, ICA1L, RXFP3, MARCKSL1, ZMYM4, ZNF383, C1D, RMP64, CCDC59, SMIM3,
NOXA1, REEP6, HSD3B7, SEMA4G, NCOA5, DAAM1, VAV1, RPS6KA6, FKBP6, MAP3K8, DLX1, RBM14, NHLRC3, CBR1, PANX3, ME2, SLC27A1, IL33R, GSTM4, TGFB2, TNFAIP2, RABL2A, FOXJ1, ATP10B, DNAJC17,
DNASE1L1, CHTF18, NT5DC2, ALMS1, CCDC122, GARNL3, FAM110A, FCHO2, GPR22, KISS1, GNAT2, CD99L2, DDX39B, CYP4F22, ANKRD39, FAM193A, CAPZA3, BORCS7, KIAA1328, P4HA2, CDHR5, TMEM106C, ITGB7, PRKAB1, SLC13A3,
ARMCX3, TBC1D21, CMTR1, DNTTIP1, CPA2, SULT1B1, KDF1, C1orf35, CHRNA9, CHST7, FLCN, PEX11A, KNL1, MAP3K19, MFSD1, AR, ZMAT5, NMUR2, TMEM82, GEMIN4, AVPR1A, ENO4, PLA2G12A, MLC1, DYNC2H1,
MRGPRE, FCGR2A, MYCBPAP, ZC2HC1C, C18orf54, PTBP3, HOXB6, MBL2, ENTPD6, FAM162A, SCTR, LRPAP1, CHFR, ACOXL, LHX6, ATG4A, CASD1, SVBP, POLR3H, ITIH3, RPL27A, DOK2, CBX5, SERPINA10, PKP4,
PABPN1, PELI3, PPIH, ADISSP, PPAT, RGS1, RHBG, HSPB8, DSG3, KTI12, SFPQ, DGKA, TARBP2, MIF4GD, PLSCR1, COBLL1, TMBIM6, FRZB, NUDT16, COLEC12, PLA2R1, SLC4A1, AGER, SULT1C3, RRP7A,
CCN4, GNAS, ERO1A, NSMCE1, HOOK2, KCNMB1, PLSCR3, SAP18, TBCK, EBP, ALX3, RNF7, ADPGK, TRARG1, REG4, PLA2G6, MAST1, AMPD2, TIPIN, SENP7, PPRC1, SLCO1A2, PCDHA2, HSCB, ACER1,
LRRC40, N4BP1, RASIP1, RHBDD1, HNMT, NPM3, UMPS, ZNF263, FBXO8, LRRC36, PIGV, ZFYVE1, HNF4G, MPO, HPCAL1, TAS2R40, ZCCHC12, DMTF1, CIMAP1D, ATP6V0A2, SLC41A3, SUB1, EMILIN2, VMA22, SLC43A1,
ARHGDIA, UTP18, FLJ22184, RNH1, CLCN1, GTF3C5, TMEM120B, BMAL2, LMNA, GLRA3, EDARADD, RASA4, STC1, FASTKD5, PRLR, ARMC10, EHD2, EFHD1, PTRH2, CNGA4, RPL11, ERGIC1, PELI1, ILK, SPATA24,
MGAT1, DPM3, IKZF1, NXPE2, UTP15, PRPF3, GABRQ, HOOK3, CD86, SFT2D2, PCDHB14, KRT14, CHRNB2, EVI2B, GDPD4, ELP2, HDDC3, GPR85, SEC61B, TRIM39, AP4M1, CTRL, CAAP1, VAT1L, IFNAR1,
HAP1, SPMIP3, COL4A1, CYTH2, CSNK1E, CADM1, SLC35F5, DNMT3L, RPL8, MACROH2A2, SOS2, HDGFL2, WDR55, VTI1B, BAIAP3, ZSCAN20, HECTD4, NOP56, DDRGK1, SYN2, MAPKAP1, ISYNA1, GNRH1, GTF2I, STRIP1,
ALKBH3, TMEM183A, TMEM91, CALHM5, SLC16A10, AIMP2, TMEM248, IL5RA, NAA10, ZNF692, HOXA3, PWP1, MEI4, TM4SF4, SCN10A, FGFR3, ADAT1, PIR, ALDH6A1, RPGR, RIPPLY3, CUL4B, F3, TSPAN6, ATF3,
DBN1, GRB10, B3GALNT1, FANCE, CIMIP6, ZNF565, FAM120C, RFXANK, HPDL, VGLL2, DND1, RPS26, TRAFD1, SOX13, RAD54B, ITGAM, TP53RK, TMPO, PHF23, KLHL36, RASSF8, AATF, UNC80, CYP26A1, POU5F2,
STMND1, ZNF688, LYRM9, TRPC4AP, CRTC3, RRH, EIF2B2, MTX1, ANKS4B, RPL18A, COPZ1, PCDHGA6, MMS19, PRPF18, ACVRL1, PAG1, APPBP2, A4GALT, DCC, UBE2I, CTDP1, ANKRD10, TPO, FOXR1, PLA2G10,
CTNS, GUF1, KRTCAP2, ARL2BP, MOGAT1, C5AR1, F2, THAP1, AMFR, RPL35A, PAK2, ARL14, PILRB, POF1B, BDNF, SLC67A1, ENOX1, DYRK1B, TAS2R41, CYP51A1, CLU, IL5, SET, TSPOAP1, VKORC1,
UCP2, ISL2, RAD54L, FADS1, FXYD6, CHD8, TSHZ2, ARHGAP27, SWI5, TSPEAR, BUB3, ECT2, ALDH4A1, KMO, DISP3, ARR3, CLEC4G, CXCL13, GNPDA2, TNFRSF21, NAA30, METTL1, PFDN1, SIX5, NR1D1,
TIMP1, STX16, ANKRD13D, ALDH9A1, CIMAP1C, AGPAT2, RAD9A, TRO, ARL6, SLC25A38, CLCA2, MPPED2, CCDC106, DCSTAMP, CBX2, NMB, PPOX, E2F3, FUT7, DDX39A, DEGS2, ZNF182, PLXNB2, ADHFE1, GLMN,
CDKN2C, SCARA5, CUL7, ADAMTS10, CMC1, LEFTY1, CCDC13, LCN10, UBQLN2, WDR45B, SEC61G, SLC5A3, DLX2, TASP1, LRRC18, MPRIP, YJU2, BHLHA15, SNX24, RIOK3, CERT1, CD200, SASS6, PPWD1, CYB561D2,
AKR1B10, KIF4A, AASS, ZNF691, DALRD3, DERL3, FLT1, STARD4, SGPP1, CDH2, RRP15, OR4D6, STPG4, RTL5, NUMBL, C11orf91, GPANK1, MAP4K2, TCL1A, USB1, SPSB3, RPS15, NRSN1, ZKSCAN2, VSIR,
CLEC1B, COG2, GPX3, CTSS, EPCIP, SNIP1, EXOSC6, ZMYND15, LAMB1, BPI, FLII, SH2D7, IGSF1, EMILIN1, ERICH6B, PTX3, TMEM67, AKAP10, ERLIN1, MACO1, NRTN, OSGIN1, MACIR, CTDSP1, TRAPPC5,
EXOC3, MARK4, FBXO5, TRUB2, NKTR, SMS, DPEP3, IP6K2, ADAMTS20, NFE2L2, SCARB2, SLC6A12, COL6A2, CFAP68, ATRAID, TMEM186, FOXD4

Low expression (417):
HTR2B, TTLL7, SOX11, ZC3HAV1, TMEM263, MFAP4, PGAP6, RIOX1, PRM3, FAM107B, HIGD1C, MAK16, RANBP3, CORO1B, NDUFAF7, GTF2E1, RBM28, PARG, ARL14EPL, TK1, SNF8, LDHC, C8orf82, ASAP1, DOK4,
POLR1B, PANK1, ADAMTS17, FBXO41, SSNA1, DAPK3, SLC44A1, OSBPL7, GTF2A1L, NCKAP1, ZBTB43, IPMK, GALNT9, CYB5R1, TCAP, LHPP, HEBP1, NDUFB3, TAF7L, ZNF322, SYPL2, DCP2, AMZ1, PSCA, C1QTNF12,
RABGEF1, ANKRD12, SPATC1, DDX21, F5, CEP76, TCF19, UBXN2B, POLR3A, NPLOC4, UBXN7, KCND1, SYNDIG1, MINDY2, GPR155, SLC7A8, BABAM2, PSPN, VWA5B1, CACNB4, TEX30, RAPGEF2, EN1, PPP2R3C, SMG8,
TNKS2, ARB2A, SYT12, PDGFA, THEM4, ENO1, GRINA, DPY19L2, CLMN, ARSA, ZBTB44, G2E3, LEMD3, MRPL57, SF3B4, CBX4, UNC50, RIC8A, ODR4, TMEM120A, COASY, BTBD1, ZFYVE9, NKAIN1, TMEM260,
BZW2, P2RX5, KIF6, SLC29A2, RIPK1, MRPL3, GAS2, RRAGA, TMEM87A, NTNG2, KCNA6, SERPINI1, BRAF, POLR1C, BFSP2, COXFA4, NECAB3, PKD2, KCNQ2, GAREM2, CCNI, MOB2, C12orf43, PPP2R2D, PEBP1,
DDX10, RAB5IF, PGK1, EIF2AK1, POMT1, FANCG, OSGIN2, AP1S3, EPN3, DDX4, SERPINA5, GDI2, SPDYA, MICU1, GNA12, KIF20A, PYROXD1, C2CD3, DMGDH, ZDHHC24, MON1A, REN, PMM1, CLTRN, CADM4,
TREH, TTC33, LPIN3, MSH3, PHF21A, ZNF704, TGFBR3, ME3, NCAPD2, SEPHS1, PARP1, GLIS3, TNNT2, RRM2B, TRIM33, ADAMTS7, NPM2, ADAP1, SYCE2, KRT18, SERF2, CYGB, KHDRBS1, PPFIA1, SHBG,
TEP1, MORN5, EEF1AKMT1, NAT2, PABPC1, NINJ1, GLP2R, ZCCHC3, MARK1, AQP11, DIRAS2, CTR9, ATP5MC1, ST3GAL6, GPATCH8, GMPR2, TIGAR, NREP, CCDC43, USP49, EXTL1, KIF21B, MTCH2, PEAK1, ANKRD40,
AP5Z1, ACY3, MIA2, DLGAP3, NSMF, FGD4, SYTL2, POLR2J, SPOUT1, AHR, NSMCE2, FAM131B, GPR12, TTBK1, JSRP1, DDHD2, C1orf162, SV2B, MATN2, PSMD7, DAZAP2, ICA1, KCNMA1, RTF2, MYO3A,
GDF7, MYBPHL, KCNA1, NDUFB6, INPP4A, NEK1, ATXN7L3, COG6, KCNA2, TMEM14A, ZNF235, C2orf69, MFAP3L, TAOK3, NXPE3, LARP4B, STRBP, CEP72, FYTTD1, RAB8A, GM2A, TXNL4B, LUZP2, GSKIP, AIFM2,
SERPINA9, ODAD1, ST8SIA1, AMPH, KAZALD1, GDPD5, NACC1, MAN2A1, ATG9A, PRCP, MAP7D1, MPHOSPH8, SHROOM2, MRPL49, CAPN1, RNF43, NPEPL1, C6orf47, MPV17, MTERF1, TRAK1, TMEM45A, SACK1G, CBX8, TSC22D2,
MCOLN1, RIT1, PTPN3, PRDM2, EIF3J, BNC2, RNF157, PPP2R2A, SLC12A5, ZBTB26, CADM3, UBE2D1, FSAF1, TBC1D9, PLAT, AGPS, TSLIG3B, SIAE, SACK1D, ACER2, MAP1LC3B, PRAF2, ITGA7, KCTD15, EGFL6,
ARHGEF2, FAM124A, ZBTB10, SAPCD2, SOAT1, FAABTP, ABCB6, BRI3, KIAA0513, TMEM177, CDA, HEATR5B, DIS3L, NDUFA9, CPLX3, LPCAT2, TMEM151A, RLIM, EXOC6B, TMEM43, CNDP2, STX8, MICAL2, SH3GL2, MAP1A,
BAP1, TMEM184C, PELP1, USPL1, CELSR2, TLX3, NEFH, PWWP3B, GPSM1, SYT7, SIAH1, CDK5RAP2, RNF126, NOM1, HSP90AB1, GGNBP2, RIMS1, NDUFAF5, LRFN4, CCDC93, WFDC8, COX5A, PPM1H, CNOT11, CDKL1,
FAM89A, PKLR, NOTCH1, EBAG9, UQCRHL, SEC14L4, TBL3, MRRF, SORT1, RBM41, FES, NUMA1, POLG, TBX19, UBE2D2, SAE1, POLI, ROBO2, TENT4A, SGF29, ESF1, TRIM50, C19orf18, TUSC1, RUBCN,
C19orf67, APBB2, DNM3, LARP6, PLCZ1, ANKLE2, DDX54, SH3TC2, OLIG3, VCPIP1, POLR3GL, MYO7A, RNF181, IRGQ, PSRC1, PPM1L, CHRD, CDS1, PTK6, DRC9, CENPC, GXYLT2, SGO1, DDX31, UNC93A,
NKIRAS1, CCDC9B, TCEAL5, PORCN, CISD3, VGLL4, ABCB9, KCNJ11, PFN3, PIF1, BCAS3, ZBTB7A, ATP2B2, PRKD2, PC, KLHL12, ZFAND1
